Organism: Homo sapiens
Source: ChEA3 tissue library, ovary
Content: genes co-expressed with the factor in samples of this tissue

Co-expressed genes (300):
RPL23AP52, AC097721.1, RP11-477L16.2, RP11-375N9.2, RP11-419C19.3, C16orf90, PAICSP4, RPL7P42, RPS12P28, ATF4P1, ATF4P2, HSPD1P6, RP5-916O11.3, RP11-367E12.4, PHOX2B, RP11-325E14.2, SDHCP2, KRT18P61, UBE2L5, ZNF579, TULP1, RNASE7, RP11-178C3.6, SP7, ATP5MC2P4,
ADAM5, RP11-603J24.7, RPL18AP16, CTC-260E6.12, AC107982.4, HMGB4, ANP32BP3, TMED10P1, PAX1, CTD-2647E9.1, CAAP1, HSFY1, VDAC1P2, RP11-428O23.1, ZMYND12, THEM5, RP11-11M20.2, RP11-281O15.2, SPATA46, P2RY14, CTD-2179L22.1, SGF29, RP5-1166A24.1, SMPX, RP11-1275J23.3,
VIT, RP11-805F19.4, RP11-552F3.12, FXNP2, ANXA2P2, RPS3P7, SIGLEC16, OR2D3, RP11-9E13.4, RP11-81B10.2, GTF2IP1, UHRF2P1, RP13-93L13.2, PCDH12, CPNE9, OR1AA1P, SRRM1P3, RP11-747H12.5, RP11-403F21.4, RPS3AP35, RP11-69M1.4, SERBP1P3, RP11-235P11.1, RPL6P25, FAM204BP,
RNF148, C22orf46P, ZFP90, RP5-1092L12.2, ZNF492, IGHV5-78, RP11-510I6.2, RGR, RP11-114H24.4, PIK3IP1, RP11-117N2.2, HNRNPRP1, SETBP1, HPGDS, IGHV3-42, ST13P3, TEN1-CDK3, CTD-2501B8.1, PCDHB10, SOCS5P4, ACTL6B, OR1J1, RP11-846F4.6, ESYT3, ZNF883,
ZNF585A, KRT8P33, SH3GL1P2, GPR63, CBX3P9, RPS2P32, SENP2, RAB42, NFKBID, CTD-2207O23.12, RP11-12A20.10, RP11-159H10.1, INPP5K, TMEM106A, OR51R1P, GP1BB, ITGA10, RP11-142C4.5, RP11-460G11.2, KIF9, RPL29P33, LL0XNC01-131B10.2, RP13-130D24.1, ARL10, RORB,
RP11-462D18.2, GAB2, AP000687.1, RPL23AP30, C21orf58, AP3S2, AACS, TRMT11, RP11-49I11.2, RP11-492I2.1, ALPK1, SMIM21, CABP7, ABCB10P3, CTD-2014B16.1, KRT8P32, SPDYA, RP11-438J1.1, HAUS6P3, RP3-337H4.6, RP11-489M13.1, RP11-526D8.11, PRDX3P1, SHLD1, SYT17,
MAML1, AC110299.5, AC073135.8, CICP6, CFAP107, PRSS35, FAM135B, LL0XNC01-116E7.1, ING2, BCLAF1, RP11-29H23.5, PRND, NAT10, CTLA4, CTC-329H14.1, HMGB2P1, RP11-571F15.2, RPS3AP33, TFDP2, RP11-195E2.1, PCDH11Y, MYLKP1, CYP2T1P, KRT18P24, VSIG10L,
TSLIG3C, MED15P9, BMI1, OPRK1, PRRG4, KRT8P2, MT1A, UVRAG, TRIM45, IMMP1L, MYH3, CTD-2270N23.1, AC016894.1, GPR82, ADGRF3, SLC15A1, UBOX5, ALDH1L2, SH3PXD2A, NBPF2P, RAP1BP1, RUNX1T1, SURF2, THOC6, RPL23AP82,
SYT6, TIPE3, SULT1A1, LURAP1, CSRNP2, RP11-264F23.1, PPIL3, FSTL4, NAPEPLD, SERPINA10, NRBF2P5, RP11-57B24.1, IGHV3OR16-15, CFAP70, DAQB-331I12.15, SQOR, ODAPH, BTK, LA16C-431H6.6, SCN3B, RP11-430L17.1, JARID2, ATL1, PKP1, SLC25A28,
RP11-342M3.2, CHGB, PYROXD2, RP11-471B18.1, RP11-484L7.1, CHMP7, ABC13-47656900H15.1, ZNF718, EIF4A1P7, GS1-114I9.3, RSL24D1P1, PSG3, RP11-1396O13.2, DCAF16, SNX29P2, EPM2A, POLR3D, RPL12P16, CD40LG, MS4A10, TUBB6, ZP3, RP1-278E11.3, KNTC1, RP11-154D6.2,
RSPH9, SPIB, FAM90A20, CACNG5, RP3-382I10.3, RP4-539M6.19, SS18L2, RP11-166B2.1, UBE2J2, RP4-714D9.4, GM2A, ADAMTS7P1, KCNMB2, R3HCC1, PCDHGA5, CDK11A, SPAAR, GPATCH2L, PCBP3, MSH6, AC010150.1, CTB-102L5.4, RP11-435F17.3, HRH4, TIAL1,
RP11-781E19.1, UNC80, KRT18P38, GCAT, CEACAMP1, TRIM21, MTND6P4, LYG1, CSNK1A1, SPATA1, KIAA0408, UBE2SP1, DYNLL2, CEP76, AC005740.4, ZBTB35, DPRXP4, RP3-354N19.3, RTL1, IL12RB1, MNX1, BAG4, CTD-3092A11.3, ZNF239, NPM1P24

Transcription factor: ZNF428 (zinc finger protein 428)
